GO term: leukotriene receptor activity
Species: Gallus gallus
Database: Gene Ontology annotations
Description: Combining with a leukotriene to initiate a change in cell activity. Leukotrienes are pharmacologically active substances with a set of three conjugated double bonds; some contain a peptide group based on cysteine.
Identifier: GO:0004974
Parent terms: is a icosanoid receptor activity
Child terms with annotated genes: cysteinyl leukotriene receptor activity (2)
Aspect: molecular function
Evidence codes: IEA electronic annotation

Genes annotated directly (3):
- A0A8V0XCU2: enables, IEA
- CYSLTR1 (cysteinyl leukotriene receptor 1): enables, IEA
- LOC415616 (ras GTPase-activating-like protein IQGAP1-like): enables, IEA

Further genes annotated to more specific terms (1):
- CYSLTR2 (cysteinyl leukotriene receptor 2)
